Organism: Homo sapiens
Source: Harmonizome dataset TargetScan Predicted Conserved microRNA Targets
Set type: microRNA
Association: target gene-microRNA associations predicted using conserved miRNA seed sequences
Measurement: association by computational motif search

Genes (90):
MB21D2, BNIP3L, TENM1, DVL3, ZIC3, PARP8, RAD23B, ABCA8, EFCAB14, CADM1, JOSD1, NKRF, PCDH9, GPR153, BCOR, SLITRK1, GAN, CALN1, SYNJ1, PHIP, CACNA1D, PHF8, MPZL1, RAVER2, STAU1,
PAPOLG, CCSER1, RYBP, UBR2, RAB39B, FANCF, MTX3, USP27X, PDE2A, MAGI2, GALNT7, BCL11A, TAB3, KANSL1, ACER3, ANKRD50, ROBO2, IRF2BP2, KCNAB3, RAB11A, ARID2, SEMA5B, MAP3K13, IGF2BP2, SMPD3,
BACH2, FZD8, EIF4E3, DIS3, AEBP2, ADGRL2, ACIN1, LNPK, SLC35D1, ZNF81, PLPP3, GRIA2, NFIB, EML6, NCOA7, WNT3A, FBXO11, RNF150, KCNH8, ETV1, RUNX1T1, NRK, ATP7A, CBX5, MARCKS,
UVRAG, LDLRAD4, RND2, DBT, EBF1, SAP30L, TANC2, KDM5A, NFIX, NFAT5, DCLK1, PTPRD, NEXMIF, TRIQK, ZNF618

Gene set: hsa-miR-3201
Link: http://www.targetscan.org/cgi-bin/targetscan/vert_70/targetscan.cgi?mirg=hsa-miR-3201
